Organism: Rattus norvegicus
Source: Rat Genome Database disease ontology annotations
Evidence codes: ISO sequence orthology

Genes annotated directly (1):
- Mbtps1 (membrane-bound transcription factor peptidase, site 1): ISO from OMIM; ISO from ClinVar PMID:25741868

Disease: spondyloepiphyseal dysplasia Kondo-Fu type
A spondyloepiphyseal dysplasia that has material basis in homozygous or compound heterozygous mutation in the MBTPS1 gene on chromosome 16q23.3-q24.1.
Identifier: DOID:0112283
Synonyms: MBTPS1-RELATED CONDITION; SEDKF; SED with elevated blood lysosomal enzymes
Parent terms: is a autosomal recessive disease; is a spondyloepiphyseal dysplasia
